microRNA: mmu-miR-6910-3p
Species: Mus musculus
Database: DIANA-TarBase v9

Targets supported by HITS-CLIP (4):
- Dusp10 (dual specificity phosphatase 10)
- Herpud1 (homocysteine-inducible, endoplasmic reticulum stress-inducible, ubiquitin-like domain member 1)
- Slc4a1ap (solute carrier family 4 (anion exchanger), member 1, adaptor protein)
- Yod1 (YOD1 deubiquitinase)
